microRNA set: NONMMUG030866
Species: Mus musculus
Database: miEAA, NPInter mature

microRNAs (1):
- mmu-miR-378a-3p
